Organism: Homo sapiens
Source: miEAA, miRPathDB GO Biological process mature

microRNAs (3):
hsa-miR-211-5p, hsa-miR-204-5p, hsa-miR-551b-5p

microRNA set: miRNA transport
